Curated Gene Ontology annotations of one organism
Evidence codes: EXP inferred from experiment

extracellular region (cellular component, GO:0005576)
- C0HMB3 (Potassium channel toxin alpha-KTx 9.3): located in, EXP PMID:38714240

Organism: Aegaeobuthus nigrocinctus
